# MP_COLON_POLYPS

Organism: Mus musculus
Source: MSigDB 2026.2.Mm, Mammalian Phenotype Ontology

abnormal tissue masses that protrude into the lumen of the colon and are tethered to the wall of the colon

Members (9):
Apc, Cdx2, Fem1a, Mcm2, Msh2, Pten, Smad4, Stk11, Trp53

Exact source: MP:0003269
